SLC25A17 (Homo sapiens): relations recorded in MSigDB transcription factor motif sets

SLC25A17 has its expression controlled by ELK1; SP1; TEF; TP53.